TLR4
Homo sapiens, miEAA, miRTarBase mature

microRNAs (24):
hsa-let-7b-5p, hsa-let-7i-5p, hsa-miR-1-3p, hsa-miR-1468-3p, hsa-miR-146a-5p, hsa-miR-146b-5p, hsa-miR-181b-2-3p, hsa-miR-21-5p, hsa-miR-26b-5p, hsa-miR-335-5p, hsa-miR-3658, hsa-miR-4279, hsa-miR-4659a-3p, hsa-miR-4659b-3p, hsa-miR-4694-3p, hsa-miR-4698, hsa-miR-4738-3p, hsa-miR-4742-3p, hsa-miR-526b-5p, hsa-miR-548g-3p, hsa-miR-6077, hsa-miR-630, hsa-miR-7-5p, hsa-miR-942-5p
